bilateral cleft upper lip
Mus musculus, Mouse Genome Informatics, Mammalian Phenotype annotations of single-gene genotypes

a non-midline cleft occurring on both sides of the upper lip

Identifier: MP:0031448
Synonyms: bilateral cheiloschisis
Parent terms: is a non-midline cleft upper lip

Genes whose perturbation gives this phenotype (7):
- Dzip1l (DAZ interacting protein 1-like): Dzip1l<warpy>/Dzip1l<warpy> PMID:28530676
- Esrp1 (epithelial splicing regulatory protein 1): Esrp1<tm1.2Rpc>/Esrp1<tm1.2Rpc> PMID:26371508
- Gli3 (GLI-Kruppel family member GLI3): Gli3<Xt-3H>/Gli3<Xt-3H> PMID:5806166
- Pgap2 (post-GPI attachment to proteins 2): Pgap2<clpex>/Pgap2<tm1a(EUCOMM)Wtsi> PMID:31232685
- Tbx10 (T-box 10): Tbx10<Dc>/Tbx10<Dc> PMID:5297683; Tbx10<Dc>/Tbx10<Dc> PMID:15118109
- Wdr19 (WD repeat domain 19): Wdr19<twto>/Wdr19<twto> PMID:22228095
- Zeb1 (zinc finger E-box binding homeobox 1): Zeb1<Tw>/Zeb1<Tw> PMID:13539273; Zeb1<Tw>/Zeb1<Tw> PMID:10669096
